# Testicular_Duale07_16genes

Organism: Homo sapiens
Source: GeneSigDB
Tissue: Testicular
Study organism: Human
Platform: OPERON_HUMANv2
Source paper: PMID 17711579, Table2b1

Table 2: List of SAM-identified genes (n = 40) predicted as target for hsa-mir-372 and 373; B) 16 miR-372&373 target genes that are down-regulated in TGCT cells and up-regulated in HCT116 cells

Genes (16):
RAB22A, AGFG2, FAM117A, CLIP4, DNAJC27, CC2D1A, IQSEC2, LATS2, DPYSL5, NEO1, IRF2, ZNF436, PBX3, TLE4, BCL2L11, GABPB2
